Dipodomys venustus: curated Gene Ontology annotations
Source: UniProt-GOA
Evidence codes: ISS sequence or structural similarity

mitochondrial inner membrane (cellular component, GO:0005743)
- MT-CYB (Cytochrome b): located in, ISS
